Gene set: GOBP_PRESYNAPTIC_MODULATION_OF_CHEMICAL_SYNAPTIC_TRANSMISSION
Species: Homo sapiens
Database: MSigDB 2026.2.Hs, GO biological process
Description: presynaptic modulation of chemical synaptic transmission
Exact source: GO:0099171

Members (41):
ADCY1, ADORA2A, ADORA2B, ADORA3, ADRA2A, APBA2, BACE1, CHRD, CHRM2, CHRNA1, CHRNA2, CHRNA3, CHRNA4, CHRNA5, CHRNA6, CHRNB3, DGKI, DRD1, DRD2, FBXL20, FMR1, FXR1, FXR2, GIPC1, GLRA3,
GRIN3A, GRM2, GRM7, GSK3B, HIP1, HTR2A, LAMP5, MYO6, NGFR, NOG, NRN1, OPRM1, PFN2, RAB3A, SYT12, YWHAH
